microRNA set: Highly expressed in Endothelial cell microvascular
Species: Rattus norvegicus
Database: miEAA, Cellular miRNAome Highly expressed mature

microRNAs (14):
rno-let-7c-5p, rno-let-7f-5p, rno-miR-100-5p, rno-miR-10a-5p, rno-miR-10b-5p, rno-miR-126a-3p, rno-miR-126a-5p, rno-miR-181a-5p, rno-miR-21-5p, rno-miR-22-3p, rno-miR-222-3p, rno-miR-27a-3p, rno-miR-30a-5p, rno-miR-92a-3p
